glycogen synthase activity, transferring glucose-1-phosphate
Canis lupus familiaris, Gene Ontology annotations

Catalysis of the reaction: UDP-glucose + (1,4)-alpha-D-glucosyl(n) = UMP + (1,4)-alpha-D-glucosyl(n)-glucose-1-phosphate.

Identifier: GO:0061547
Parent terms: is a transferase activity, transferring phosphorus-containing groups
Aspect: molecular function
Evidence codes: IEA electronic annotation

Genes annotated directly (1):
- GYS1 (glycogen synthase 1): enables, IEA
